microRNA set: PRSS16
Species: Homo sapiens
Database: miEAA, NPInter mature

microRNAs (13):
- hsa-miR-1912-3p
- hsa-miR-593-3p
- hsa-miR-214-3p
- hsa-miR-382-5p
- hsa-miR-545-3p
- hsa-miR-761
- hsa-miR-600
- hsa-miR-1226-3p
- hsa-miR-3120-3p
- hsa-miR-6835-3p
- hsa-miR-198
- hsa-miR-634
- hsa-miR-338-3p
